Organism: Homo sapiens
Source: Enrichr library PFOCR Pathways 2023
Set type: genes read from a pathway figure of a published paper
Resource: https://pfocr.wikipathways.org/

Genes (9):
AURKA, RALB, ILK, SRC, GSK3B, MTOR, KRAS, MMP9, PTEN

Gene set: PMC7559774 F3
Study: PMC7559774
